PMC8438179-DataSheet2.xlsx-Campto Down NeuroCoVvsIIH monoM-Unnamed 1
Homo sapiens, Enrichr library Rummagene signatures

Study: PMC8438179
Set type: gene sets mined from supplementary tables of open-access papers
Resource: https://rummagene.com/

Labelled down (18):
- MBNL1 (muscleblind like splicing regulator 1)
- SORL1 (sortilin related receptor 1)
- HNRNPA2B1 (heterogeneous nuclear ribonucleoprotein A2/B1)
- PCBD1 (pterin-4 alpha-carbinolamine dehydratase 1)
- HSPD1 (heat shock protein family D (Hsp60) member 1)
- MYOF (myoferlin)
- LGALS1 (galectin 1)
- TGFBR2 (transforming growth factor beta receptor 2)
- MGST3 (microsomal glutathione S-transferase 3)
- S100A10 (S100 calcium binding protein A10)
- OLA1 (Obg like ATPase 1)
- GDI2 (GDP dissociation inhibitor 2)
- APLP2 (amyloid beta precursor like protein 2)
- CLTC (clathrin heavy chain)
- NRIP1 (nuclear receptor interacting protein 1)
- MGLL (monoglyceride lipase)
- GLRX (glutaredoxin)
- AHNAK (AHNAK nucleoprotein)
